Organism: Homo sapiens
Source: Probes & Drugs

Targets (4):
- AVPR2 (arginine vasopressin receptor 2): biochemical pActivity 6.2
- AVPR1A (arginine vasopressin receptor 1A): biochemical pActivity 5.2
- CYP3A4 (cytochrome P450 family 3 subfamily A member 4): biochemical pActivity 5.4
- OXTR (oxytocin receptor): antagonist; biochemical pActivity 8.9

Compound: PMID16250654C37
